Organism: Homo sapiens
Source: Enrichr library Rummagene signatures
Set type: gene sets mined from supplementary tables of open-access papers
Resource: https://rummagene.com/

Labelled down (272):
H2AX, SLC30A6, TBL1X, SLC2A1, AGFG2, DOK3, OSBPL11, MYO1B, CDK5, SEPTIN7, PIK3C2B, MEA1, MRPL21, ZNF208, TBL1XR1, RAD51C, PARVA, NACC2, BAD, BAG1, LNPK, ASB9, PGD, PELI2, CCNYL1,
ALDH3B1, EPB41L4A, RAB38, ATP6V0E1, ADRM1, ARHGAP18, SLC1A3, CHEK1, PHF12, MISP, TANC2, RXRA, NR2F1, GSTCD, MTHFD1, CAMK2G, TBL1Y, KRT18, MSH3, CYSRT1, DDX6, TPM3, FRK, S100A14, BRAT1,
ANP32A, MB21D2, WARS1, CGN, PSMD1, SDC1, SLC52A3, ANXA1, FNBP1L, DNAJC5, ZNF107, CNP, BMP7, MPDU1, DYNC2I2, MEGF8, S100A4, STIM1, POLR2L, ZNF267, ATP11A, RNF20, ECHS1, MAGI1, ITM2C,
PRXL2B, GALNT7, ELF3, ZW10, PRELID1, EEF1A2, BRCA1, ADAM10, UMPS, POGLUT3, TLN2, SPATS2L, RBM45, PBX1, TMEM127, CPVL, ZNF91, GTF3A, TRIP6, C2CD3, DPY19L1, CHD9, PHLDB1, RFC2, DHCR24,
TPGS2, EPHB6, SH3BP4, VOPP1, PSMD14, ZNF780A, MBNL3, TEX9, CAPN1, SLC44A1, CTSD, RMI1, FAM13B, PCYOX1, CD2AP, CCNYL2, JUP, ZNF609, FADD, LIPA, BRSK2, SMG7, PSMC3, DDX49, TMEM109,
LDAH, DNAJB6, LGALS3BP, SUMF1, ANKMY2, RTKN2, JPT1, NETO2, PTGES, ALDH16A1, WDFY3, RNF167, TNIK, PSMD12, EMC10, SP3, SRBD1, MYO5C, LCMT2, IFT22, PCDH1, PAFAH1B2, EPC2, AP1S3, SPINT1,
PSMC2, ABLIM1, TRIM66, S100A10, UBR3, BCL9, COMMD9, ARPC3, SGPL1, ZFHX3, G6PC3, PTTG1IP, ITPK1, ZNF99, SLC29A3, HS6ST1, HOXA2, CFAP44, RHOV, CCDC82, CHRNA5, TSPAN14, CDH1, ZNF836, ZHX1,
SHTN1, TEX261, ACTR3, ANKEF1, HELZ, CASP6, FZD1, PRKAR1B, DNER, EIF2AK1, L3MBTL3, CFL1, EEIG1, MAD1L1, RNPEP, AKAP1, CCDC47, MRM2, CCNYL3, MAPRE2, GNE, NECTIN1, KRT8, ATP6V0E2, HOXA7,
DEK, SSBP3, ZNF729, PRPF19, RHOD, TIRAP, IQCE, DBI, RDX, CYB561A3, ANP32CP, HRAS, BCL11B, TRIM62, PGRMC1, TFR2, SH2D4A, DNAAF5, DHX40, DTWD2, CRYBG3, CFAP68, SASH1, TSC22D3, NPAT,
IDH1, SRPX, ATPSCKMT, SCRN3, SAMD15, USP6NL, DAB2IP, PCYT1A, STAG1, SH3KBP1, DYNLL2, PANX1, DHX9, PFKFB4, RIDA, OAS1, LMBR1, MYLIP, IDE, ZNF488, PHKB, THADA, ELOA, AGPAT2, WWOX,
DOP1A, METTL9, LASP1, ECE1, UCN2, ZNF841, MBOAT7, RAPGEF1, AGPAT3, SLC4A2, STXBP5, TTYH3, RANBP2, NCOR2, FDX1, GTF2A1, AIMP2, NR3C1, KTN1, DPYSL2, RC3H1, IFT46

Set: PMC6978517-41467 2019 14262 MOESM4 ESM.xls-Down-regulated genes-Unnamed 11
Study: PMC6978517
